Gene set: CaM pathway
Species: Homo sapiens
Database: Harmonizome dataset Reactome Pathways 2024
Link: https://reactome.org/PathwayBrowser/#/R-HSA-111997
Set type: pathway
Association: protein-pathway associations from curated pathways
Measurement: association by literature curation

Genes (35):
ADCY5 ADCY8 ADCY7 CAMKK1 NBEA CAMK2A CAMK4 PRKACB CAMK2G PRKACA CAMKK2 ADCY4 CREB1 PRKCD PDE1A PRKAR1A ADCY9 PRKAR2A KPNA2 ADCY2 PRKCA PRKCG PRKAR2B PDE1B CALM1
ADCY6 CAMK2D ADCY3 CAMK2B GRK2 PRKX PRKAR1B PDE1C ADCY1 PRKACG
